vm1(WBbt:0004853)
Caenorhabditis elegans, WormEnrichr library Anatomic Associations WormBase 2018

Set type: genes associated with an anatomical structure

Genes (15):
ergi-3 rbc-1 egl-15 seb-2 unc-53 rev-1 M60.6 cdh-4 arrd-15 npr-16 fbxl-4 dhs-5 gly-18 ace-1 F44B9.2
